Phenotype: neuroblast NB2-2
Species: Drosophila melanogaster
Database: FlyBase phenotype annotations (phenotypic class, or the anatomical structure affected)
Description: Neuroblast that delaminates at S2 and generates three to four primary motorneurons that innervate anterior lateral muscles via the SNa and a large number of interneurons (Schmid et al., 1999). In the embryo, one of these cells can be found in each hemisegment from S1-A10 (Birkholz et al., 2013; Urbach et al., 2016). In the larva, it resumes proliferation in all thoracic segments (Lacin and Truman, 2016). The neurons that develop from this neuroblast after larval hatching form postembryonic lineage 10 (Lacin and Truman, 2016).
Identifier: FBbt:00001385
Synonyms: lineage 10 neuroblast; lineage NB2-2 neuroblast; NB 10; neuroblast 10; neuroblast NB2-2
Parent terms: is a stage 2 neuroblast; is a segmentally-repeated neuroblast

Genes whose perturbation gives this phenotype (3):
- vnd (ventral nervous system defective): vnd<6> PMID:8050360
- hh (hedgehog): hh<19> PMID:8951072
- SoxN (SoxNeuro): SoxN<GA1192> PMID:12183372
